Organism: Rattus norvegicus
Source: Gene Ontology annotations
Aspect: biological process
Further genes annotated only to more specific terms: 3215
Evidence codes: IBA biological aspect of ancestor; IDA direct assay; IEA electronic annotation; IPI physical interaction; ISO sequence orthology; ISS sequence or structural similarity; NAS non-traceable author statement

Genes annotated directly (14):
- Nrxn2 (neurexin 2): involved in, ISS; IBA; ISO
- Plpp1 (phospholipid phosphatase 1): involved in, ISS; IBA; ISO
- Lmbr1l (limb development membrane protein 1-like): involved in, IBA; IEA; ISO
- Rasa1 (RAS p21 protein activator 1): involved in, ISS; ISO
- Tgfbr3 (transforming growth factor beta receptor 3): involved in, NAS PMID:1333192
- Gab1 (GRB2-associated binding protein 1): acts upstream of or within, ISO | involved in, IBA; IEA
- Ywhaz (tyrosine 3-monooxygenase/tryptophan 5-monooxygenase activation protein, zeta): involved in, ISS; IBA; ISO
- Gas6 (growth arrest specific 6): involved in, IDA PMID:18374201; IEA; ISO
- Tom1l2 (target of myb1 like 2 membrane trafficking protein): involved in, IBA; IEA; ISO
- Ccdc3 (coiled-coil domain containing 3): acts upstream of or within, ISO | involved in, IEA; ISO
- Egfr (epidermal growth factor receptor): acts upstream of or within, ISO | involved in, ISO
- Caskin1 (CASK interacting protein 1): involved in, IPI with Cask PMID:12040031; IBA
- Ptprm (protein tyrosine phosphatase, receptor type, M): involved in, ISS; IBA; IEA; ISO
- Pdgfrb (platelet derived growth factor receptor beta): acts upstream of or within, ISO | involved in, ISO

Genes annotated directly: involved in, IEA (1837):
1700006A11Rikl, AABR07009260.1, AABR07035218.1, Abca4, Abr, AC107331.1, Ackr4, Afdn, Aimp1, Akap9, Ambn, Amelx, Angptl8, Ank1, Ank2, Ank3, Ankdd1a, Ankdd1b, Apbb1ip, Apln, Apoa2, Apob, Araf, Arap1, Arap2,
Arap3, Arhgap1, Arhgap10, Arhgap11a, Arhgap12, Arhgap15, Arhgap17, Arhgap18, Arhgap19, Arhgap20, Arhgap21, Arhgap22, Arhgap23, Arhgap24, Arhgap25, Arhgap26, Arhgap27, Arhgap28, Arhgap29, Arhgap30, Arhgap31, Arhgap32, Arhgap33, Arhgap35, Arhgap36,
Arhgap39, Arhgap4, Arhgap40, Arhgap42, Arhgap44, Arhgap45, Arhgap5, Arhgap6, Arhgap8, Arhgap9, Arr3, Arrb1, Arrb2, Avgr1, Bank1, Bcr, Bglap, Bmp6, Braf, C1qa, C1qb, C1qc, C1qtnf12, C1qtnf5, C1qtnf7,
C1qtnf9, Cartpt, Ccdc88a, Ccdc88c, Ccl27, Ccn6, Ccr1, Ccr10, Ccr1l1, Ccr4, Ccr6, Ccr7, Ccr8, Ccr9, Ccrl2, Cd72, Cd79b, Cd80, Cd86, Cdkn1b, Cdnf, Celsr3, Chlsn, Chn1, Chn2,
Chn3, Clec11a, Col7a1, Cradd, Csprs, Ctsg, Cul3, Cul5, Cxcr6, Da2-19, Dapk1, Ddhd2, Depdc1b, Dgka, Dgkb, Dgkd, Dgke, Dgkg, Dgkh, Dgki, Dgkk, Dgkq, Dgkz, Diras1, Diras2,
Diras3, Dlc1, Dusp22, Ecm1, Edaradd, Enho, ENSRNOG00000063241, ENSRNOG00000063623, ENSRNOG00000064353, ENSRNOG00000066038, ENSRNOG00000066432, ENSRNOG00000066520, ENSRNOG00000066602, ENSRNOG00000066920, ENSRNOG00000066938, ENSRNOG00000068915, ENSRNOG00000069156, Epha10, Eras, Erfe, Fadd, Fam13b, Farp2, Fas, Fbn2,
Fbrs, Fgf11, Fgf22, Fgf5, Fgl1, Fkbp8, Flt3lg, Fnbp1, Fnbp1l, Fpr1, Fpr2, Fpr2l1, Fpr2l2, Fpr2l3, Fpr3, Frmpd3, Galp, Gdnf, Gkn1, Gmip, Gna11, Gna12, Gna13, Gna14, Gna15,
Gnai1, Gnai2, Gnai3, Gnal, Gnao1, Gnaq, Gnas, Gnat1, Gnat2, Gnat3, Gnaz, Gnb1, Gnb2, Gnb3, Gnb4, Gnb5, Gnrh1, Gpr101, Gpr132, Gpr141, Gpr142, Gpr146, Gpr15, Gpr150, Gpr152,
Gpr153, Gpr157, Gpr161, Gpr162, Gpr165, Gpr174, Gpr20, Gpr21, Gpr25, Gpr31, Gpr34, Gpr35, Gpr39, Gpr45, Gpr52, Gpr55, Gpr61, Gpr62, Gpr63, Gpr65, Gpr68, Gpr75, Gpr82, Gpr84, Gpr87,
Grb10, Grb14, Grb7, Grk1, Grk2, Grk3, Grk4, Grk5, Grk6, H60al, Hcar1, Hgf, Hmgb1l1, Hmgb1l2, Hmgb1l3, Hmgb1l5, Hras, Hrasl1, Hspa8, Icam2, Icam4, Icam5, Ifih1, Ifna16l1, Ifna1l1,
Ifna2, Ifna4l2, Ifnb1, Igfbp7, Igfbpl1, Il16, Il17b, Il17c, Il17d, Il18r1, Il18rap, Il1r1, Il1rap, Il1rapl1, Il1rapl2, Il1rl1, Il1rl2, Il1rn, Il20, Il22, Il24, Il25, Il36b, Il36rn, Inpp5b,
Insl6, Iqgap2, Irak1, Irak2, Irak3, Irak4, Irf7, Itk, Itpripl1, Izumo1, Kazald1, Kng1, Kras, Lamb1, Lamc1, Lat, Lep, Lgals1, Lgals9, Lgi1, LOC100359656, LOC100361204, LOC100909643, LOC100912314, LOC100912356,
LOC102550446, LOC102554388, LOC102555599, LOC103691839, LOC108350839, LOC108351994, LOC120093062, LOC120093079, LOC120093107, LOC120093152, LOC120093164, LOC120093759, LOC120093836, LOC120094365, LOC120094366, LOC120095328, LOC120098956, LOC120100814, LOC120100815, LOC120101452, LOC120101681, LOC120103160, LOC120103163, LOC134478863, LOC134478921,
LOC134478941, LOC134482775, LOC134483981, LOC134484036, LOC134484821, LOC134484885, LOC134484903, LOC134484904, LOC134485624, LOC134485905, LOC134485907, LOC134486299, LOC134487075, LOC134487076, LOC134487077, LOC147996282, Lpar2, Lpar4, Lpar5, Lrp8, Lrrk1, Lrrk2, Lsp1, Ltb, Manf,
Map3k7, Map3k8, Mapk6, Mc1r, Mc2r, Metrn, Metrnl, Mfhas1, Mifl2, Mill1, Mlnr, Mmrn1, Mmrn2, Mras, Mrgprb13, Mrgprb2, Mrgprb3, Mrgprb3l, Mrgprb4, Mrgprb5, Mrgprx2, Mrgprx2l, Mrgprx3, Myd88, Myo9a,
Myo9b, Nampt, Nbl1, Ncr3lg1, Nectin2, Nectin4, Nenf, Nfkb1, Nfkb2, Ngfr, Nlrp6, Nostrin, Npy2r, Nradd, Nras, Nsmaf, Nxnl1, Ocrl, Olfr1177, Olfr1350, Olfr164, Olr1024, Olr1052, Olr1057, Olr1088,
Olr1090, Olr1092, Olr1093, Olr1096, Olr1102, Olr1143, Olr1198, Olr1214, Olr1271, Olr1400, Olr1428, Olr1433, Olr1451, Olr1454, Olr1481, Olr1505, Olr1537, Olr1563, Olr1564, Olr1585, Olr1610, Olr1675, Olr1720, Olr1869, Olr1877,
Olr193, Olr220, Olr271-ps1, Olr385, Olr387, Olr440, Olr5, Olr520, Olr551, Olr621, Olr623, Olr655, Olr673, Olr703, Olr716, Olr726, Olr765, Olr906, Olr908, Olr920, Olr936, Olr943, Olr947, Olr951, Olr952,
Olr990, Omp, Ophn1, Opn3, Opn5, Or10a2, Or10a3, Or10a3c, Or10a4, Or10a48, Or10a49, Or10a5, Or10aa1, Or10aa3, Or10ab4, Or10ab5, Or10ac1, Or10ag2, Or10ag52, Or10ag52b, Or10ag54, Or10ag54b, Or10ag57, Or10ag58, Or10ag59,
Or10ag59b, Or10ah1-ps1, Or10ak11, Or10ak13, Or10ak14, Or10ak14b, Or10ak7, Or10ak7b, Or10ak7e, Or10ak7f, Or10al27, Or10al4b, Or10al4c, Or10al5b, Or10al6, Or10al7, Or10am5, Or10c1, Or10d1, Or10d1b, Or10d1g, Or10d3, Or10d4, Or10d4b, Or10d4c,
Or10d5, Or10d5b, Or10d5j, Or10d5jl, Or10g1, Or10g1b, Or10g3, Or10g3c, Or10g6, Or10g9, Or10g9b, Or10h1, Or10h1d, Or10h28, Or10j2, Or10j27, Or10j3, Or10j3b, Or10j5, Or10j7, Or10k2, Or10n7, Or10p1, Or10p1l1, Or10p22,
Or10q1, Or10q12, Or10s1, Or10u3, Or10u3b, Or10v1, Or10v9b, Or10w1, Or10w3, Or10x1, Or10x1b, Or10z1, Or11a4, Or11g2, Or11g24, Or11g26, Or11g26b, Or11g27, Or11h23b, Or11h4, Or11h4c, Or11h4d, Or11h6, Or11l3, Or11n2,
Or12d13, Or12d14, Or12d14b, Or12d14c, Or12d17, Or12d2, Or12d2b, Or12d2c, Or12e1, Or12e10, Or12e13b, Or12e14, Or12e7, Or12e8, Or12e9, Or12j2, Or12j2b, Or12j3, Or12j4, Or12j5, Or12k5, Or12k7, Or12k7b, Or12k8, Or13a1,
Or13a18, Or13a18b, Or13a18c, Or13a19, Or13a19b, Or13a19c, Or13a23, Or13a25, Or13a26, Or13a26b, Or13a26c, Or13a27, Or13a27b, Or13a27c, Or13a27d, Or13a27e, Or13c25, Or13c3, Or13c3b, Or13c3c, Or13c3e, Or13c3f, Or13c3g, Or13c7, Or13c7b,
Or13c7c, Or13c7d, Or13c7e, Or13c9, Or13d1, Or13e8, Or13f5, Or13f5l1, Or13g1, Or13j1, Or13l2, Or13m2, Or13n4, Or13n4b, Or13p10, Or13p3, Or13p4, Or13p5, Or13p8b, Or13p9, Or14a257, Or14a257b, Or14a257c, Or14a257d, Or14a258,
Or14a260, Or14c39, Or14c39b, Or14c40, Or14c43, Or14j1, Or14j10b, Or14j15, Or14j3, Or14j3b, Or14j3d, Or14j3e, Or14j5, Or14j5b, Or14j5c, Or14j5e, Or14j6, Or14n1, Or14p1, Or1a1, Or1ad8, Or1af1, Or1b1, Or1e1, Or1e1c,
Or1e21, Or1e21b, Or1e22, Or1e23, Or1e28, Or1e32, Or1e33, Or1f19, Or1f20, Or1f20b, Or1f20d, Or1f21, Or1f21b, Or1f29, Or1f30, Or1f33, Or1i2, Or1j13, Or1j15, Or1j15b, Or1j16, Or1j16b, Or1j19, Or1j21, Or1j22,
Or1j4, Or1j8b, Or1l4b, Or1m1, Or1n1, Or1n1b, Or1o2c, Or1p1, Or1p1e, Or1r1, Or2a14, Or2a20, Or2a25, Or2a5, Or2a51, Or2a52, Or2a57, Or2a7, Or2aa1, Or2ab1, Or2ad1, Or2ag1, Or2ag13, Or2ag16, Or2ag16b,
Or2ag17, Or2ag18, Or2ag19, Or2ag19b, Or2ag2, Or2ag20, Or2ag2b, Or2ah1, Or2aj4, Or2aj4b, Or2ak4, Or2ak4c, Or2ak4e, Or2ak4f, Or2ak5, Or2ak5b, Or2ak5d, Or2ak5e, Or2ak5f, Or2ak6b, Or2ak6c, Or2ak6e, Or2b11, Or2b2, Or2b4,
Or2bd2, Or2c1, Or2d2, Or2d2b, Or2d3, Or2d36, Or2d36b, Or2d3c, Or2d4, Or2f1, Or2f1b, Or2f2, Or2g1, Or2g25, Or2g7, Or2h1, Or2h15, Or2h1b, Or2h2, Or2h2c, Or2i1, Or2j3, Or2k2, Or2l13, Or2l13c,
Or2l5, Or2m12, Or2m13, Or2n1, Or2n1e, Or2n1el1, Or2n1g, Or2n1h, Or2n1i, Or2n1j, Or2n1k, Or2n1l, Or2n1n, Or2p2, Or2q1, Or2r11, Or2r3, Or2r3b, Or2t1, Or2t26, Or2t29, Or2t35, Or2t43, Or2t44, Or2t44b,
Or2t45, Or2t45b, Or2t47, Or2t47d, Or2t47e, Or2t48, Or2t48d, Or2t6, Or2v1, Or2v2, Or2v2b, Or2v2c, Or2w1, Or2w1c, Or2w2, Or2w6, Or2y11, Or2y12, Or2y13, Or2y14, Or2y15, Or2y16, Or2y1c, Or2y1d, Or2y1e,
Or2y1g, Or2y1h, Or3a1, Or3a4, Or4a15, Or4a15b, Or4a2, Or4a47, Or4a66, Or4a66b, Or4a68, Or4a69, Or4a70, Or4a71, Or4a72, Or4a73, Or4a77, Or4a77b, Or4a77c, Or4a77d, Or4a77e, Or4a78, Or4a80, Or4a81, Or4b1,
Or4b13b, Or4b1c, Or4b1d, Or4c1, Or4c10, Or4c102, Or4c104, Or4c105, Or4c105b, Or4c107, Or4c108, Or4c108b, Or4c109, Or4c109b, Or4c10b, Or4c11, Or4c110, Or4c111, Or4c112, Or4c112b, Or4c114, Or4c115, Or4c116, Or4c117, Or4c117b,
Or4c12, Or4c120, Or4c121, Or4c122, Or4c123, Or4c124, Or4c124b, Or4c125, Or4c127, Or4c129, Or4c15, Or4c15b, Or4c29, Or4c3, Or4c31, Or4c31b, Or4c31c, Or4c31e, Or4c35, Or4c3e, Or4c52, Or4c58, Or4c99, Or4d10, Or4d10c,
Or4d11, Or4d2, Or4d2b, Or4d5, Or4d6, Or4e1, Or4e2, Or4e5, Or4f14, Or4f14d, Or4f14e, Or4f14f, Or4f15, Or4f47, Or4f4a, Or4f4b, Or4f5, Or4f52, Or4f53, Or4f53b, Or4f54, Or4f56, Or4f57, Or4f58, Or4f59,
Or4f6, Or4f60, Or4f60b, Or4f61b, Or4f61d, Or4f62, Or4f6b, Or4f7, Or4f7b, Or4f7c, Or4g16, Or4g17, Or4g7, Or4k1, Or4k15, Or4k15c, Or4k1l1, Or4k2, Or4k35, Or4k36, Or4k37, Or4k42b, Or4k44, Or4k45, Or4k46,
Or4k48, Or4k48b, Or4k49, Or4k5, Or4k50, Or4k51, Or4k52, Or4k6, Or4k77, Or4l1, Or4m1, Or4n4, Or4n5, Or4p18, Or4p18b, Or4p19, Or4p20, Or4p22, Or4p22d, Or4p22e, Or4p23, Or4p4, Or4p7, Or4p8, Or4q3,
Or4s2, Or4x11, Or4x11c, Or4x13, Or4x5, Or4x6, Or4z4, Or51a10, Or51a25, Or51a25b, Or51a25bl1, Or51a39, Or51a41, Or51a42, Or51a7, Or51a7b, Or51aa2, Or51ab3, Or51ac3, Or51af1, Or51ag1, Or51ah3, Or51b17, Or51b4, Or51b4b,
Or51b6, Or51b6b, Or51d1, Or51e1, Or51f1, Or51f1f, Or51f1g, Or51f2, Or51f23c, Or51f4, Or51f5, Or51g1, Or51g2, Or51h1, Or51h5, Or51i1, Or51i2, Or51k1, Or51k2, Or51k7, Or51l1, Or51l14, Or51p1, Or51q1, Or51q1d,
Or51q1e, Or51r1, Or51s1, Or51t1, Or51v14, Or51v8, Or51v8b, Or52a20, Or52a20l1, Or52ab2, Or52ab2b, Or52ab4, Or52ac1, Or52ad1, Or52ae10, Or52ae7, Or52ae7b, Or52ae8, Or52ae8b, Or52b1, Or52b2, Or52b4, Or52d1, Or52d13, Or52e15,
Or52e15b, Or52e15c, Or52e18, Or52e19, Or52e2, Or52e3, Or52e4, Or52e5, Or52e51, Or52e5b, Or52e7, Or52e8, Or52e8b, Or52h1, Or52h2, Or52h7, Or52h9, Or52i2, Or52j3, Or52j3b, Or52k1, Or52k2, Or52l1, Or52l1b, Or52m1,
Or52m2, Or52n1, Or52n1b, Or52n2, Or52n20, Or52n2b, Or52n2e, Or52n2f, Or52n3, Or52n4, Or52n4c, Or52n4d, Or52n4e, Or52p1, Or52p2, Or52r1, Or52r1c, Or52s1, Or52s19, Or52s1b, Or52s20, Or52s6, Or52w1, Or52x1, Or52z12,
Or52z13, Or52z14, Or55b10, Or55b4, Or56a3b, Or56a5, Or56b2, Or56b2b, Or56b2k, Or56b6, Or56b6b, Or5a1, Or5a21, Or5a3, Or5ac15, Or5ac19, Or5ac21, Or5ac22, Or5ac23, Or5ac23b, Or5ac24, Or5ac25, Or5ae1, Or5ae2, Or5af1,
Or5af1b, Or5af1c, Or5ak22, Or5ak24, Or5ak25, Or5ak4, Or5al1, Or5al5b, Or5al7, Or5an1, Or5an10, Or5an1b, Or5an6, Or5an9, Or5ap2, Or5ap2b, Or5aq1, Or5aq1b, Or5aq1d, Or5aq6, Or5aq7, Or5aq7b, Or5ar1, Or5as1, Or5au1,
Or5b100, Or5b102, Or5b104, Or5b104b, Or5b105, Or5b106, Or5b107, Or5b109, Or5b113, Or5b114, Or5b116, Or5b116b, Or5b12, Or5b123, Or5b123b, Or5b124, Or5b12b, Or5b17, Or5b21, Or5b24, Or5b3, Or5b95, Or5b95l1, Or5b96, Or5b99,
Or5bb12, Or5be3, Or5bh3, Or5bs2, Or5c1, Or5d14, Or5d14l1, Or5d18, Or5d20, Or5d35, Or5d37, Or5d40, Or5d41, Or5d41b, Or5d45, Or5d46, Or5d47, Or5e1, Or5g24, Or5g25, Or5g27, Or5g27b, Or5g28, Or5g29, Or5g9,
Or5h17, Or5h17b, Or5h17c, Or5h18, Or5h24, Or5h24b, Or5h25, Or5h25b, Or5h25d, Or5h26, Or5h26b, Or5h27, Or5h27b, Or5i1, Or5j1, Or5k14, Or5k15, Or5k16, Or5k17, Or5k3, Or5k8, Or5l13, Or5l14b, Or5m10, Or5m10b,
Or5m11, Or5m13, Or5m13b, Or5m3, Or5m5, Or5m8, Or5m9, Or5o1, Or5p1, Or5p4, Or5p5, Or5p50, Or5p52, Or5p53, Or5p56, Or5p58, Or5p59, Or5p5b, Or5p6, Or5p60b, Or5p60c, Or5p60d, Or5p66, Or5p66b, Or5p68,
Or5p69, Or5p69b, Or5p6b, Or5p72, Or5p73, Or5p76, Or5p76b, Or5p78, Or5p78c, Or5p79, Or5p80, Or5p81, Or5t16, Or5t18, Or5t5, Or5t5b, Or5t7, Or5t9, Or5t9b, Or5v1b, Or5w1, Or5w11, Or5w12, Or5w13, Or5w13b,
Or5w14, Or5w15, Or5w16, Or5w17, Or5w18, Or5w19, Or5w20, Or5w22, Or5w8, Or5w8b, Or6aa1, Or6aa1b, Or6ae1, Or6al1, Or6al2, Or6all1, Or6b1, Or6b13, Or6b2, Or6b3, Or6b6, Or6b9, Or6c1, Or6c1h, Or6c2,
Or6c201, Or6c202, Or6c202e, Or6c206, Or6c207, Or6c208, Or6c208b, Or6c211, Or6c212, Or6c213c, Or6c213f, Or6c214, Or6c214b, Or6c215, Or6c216, Or6c219, Or6c2b, Or6c3, Or6c33, Or6c33b, Or6c35, Or6c35d, Or6c35f, Or6c38, Or6c3b,
Or6c3d, Or6c63, Or6c66b, Or6c68, Or6c69, Or6c69b, Or6c69d, Or6c69e, Or6c6b, Or6c6f, Or6c6h, Or6c6i, Or6c7, Or6c70, Or6c74, Or6c75, Or6c76b, Or6c8, Or6c88, Or6d12, Or6d12b, Or6d12c, Or6d13, Or6d13b, Or6d13c,
Or6d14, Or6d15, Or6d15b, Or6e1, Or6f1, Or6k2, Or6k4, Or6k6, Or6k8, Or6n1, Or6n2, Or6p1, Or6s1, Or6x1, Or6y1, Or6z1, Or6z3, Or6z5, Or6z7, Or7a35, Or7a36, Or7a39, Or7c70, Or7d9, Or7e166,
Or7e169, Or7e174, Or7g20, Or7g25, Or7g30, Or7g35, Or7h8, Or7r1, Or8a1, Or8a1b, Or8b1, Or8b101, Or8b101b, Or8b101c, Or8b101d, Or8b12, Or8b12c, Or8b12d, Or8b1b, Or8b1c, Or8b1d, Or8b3, Or8b35, Or8b37, Or8b39,
Or8b3c, Or8b4, Or8b42, Or8b43, Or8b43b, Or8b44, Or8b44b, Or8b45, Or8b46, Or8b46b, Or8b46c, Or8b46d, Or8b47, Or8b49, Or8b50, Or8b51, Or8b51b, Or8b52, Or8b53, Or8b53b, Or8b54b, Or8b54c, Or8b55, Or8b56, Or8b56g,
Or8b57, Or8b59, Or8b8, Or8b9, Or8c10, Or8c10b, Or8c11, Or8c13, Or8c15b, Or8c16, Or8c16c, Or8c17, Or8c18, Or8c19, Or8c20, Or8c9, Or8d4, Or8d6, Or8g17d, Or8g18c, Or8g18e, Or8g2, Or8g20, Or8g20b, Or8g20e,
Or8g21, Or8g23, Or8g24, Or8g26, Or8g26c, Or8g28, Or8g2c, Or8g30, Or8g34, Or8g34b, Or8g35, Or8g35b, Or8g36b, Or8g36c, Or8g37, Or8g37b, Or8g37c, Or8g4, Or8g50, Or8g50b, Or8g51, Or8g52, Or8g52b, Or8h10, Or8h10b,
Or8h10c, Or8h11, Or8h6, Or8h7, Or8h7b, Or8h9, Or8i2, Or8j3, Or8j3b, Or8k1, Or8k16, Or8k16b, Or8k20, Or8k22, Or8k23, Or8k24, Or8k25, Or8k27, Or8k3, Or8k30b, Or8k31, Or8k32, Or8k33, Or8k39, Or8k40,
Or8s5, Or8u10, Or8u3, Or8u8, Or8u9, Or8w1, Or8w1b, Or9a2, Or9a4, Or9e1, Or9e1b, Or9g10, Or9g19, Or9g20, Or9g3, Or9g4, Or9g4b, Or9i13, Or9i14, Or9i16, Or9i1b, Or9i2, Or9k2, Or9m1b, Or9m1l1,
Or9q1, Or9q2, Or9r3, Or9r3b, Or9r3c, Or9s13, Or9s14, Or9s14b, Or9s15, Or9s18, Or9s23, Or9s23b, Or9s27, Osgin1, Osgin2, P2ry10, P2ry10b, Pcnt, Pdcd1lg2, Pde10a, Pde11a, Pde1a, Pde1c, Pde2a, Pde3a,
Pde3b, Pde4a, Pde4b, Pde4c, Pde4d, Pde5a, Pde6a, Pde6b, Pde6c, Pde7a, Pde7b, Pde8a, Pde8b, Pde9a, Pglyrp1, Pgr15l, Pidd1, Pik3ap1, Pik3r1, Pik3r2, Pkn1, Pkn2, Pkn3, Plau, Plcb1,
Plcb2, Plcb3, Plcb4, Plcd1, Plcd3, Plcd4, Plce1, Plcg1, Plcg2, Plch1, Plch2, Plcl1, Plcl2, Plcxd2, Plcxd3, Plcz1, Plekhh3, Ppara, Ppard, Ppp1r12a, Ppp1r12b, Ppp1r12c, Ppp1r1a, Ppp1r1b, Ppp1r1c,
Ppp2r5a, Ppp2r5b, Ppp2r5c, Ppp2r5d, Ppp2r5e, Prex2, Prl2c1, Prl3a1, Prl3d1, Prl3d1l1, Prl3d1l2, Prl5a2, Prl7a4, Prl8a2, Prl8a3, Prom2, Pvr, Qrfprl, Rabep1, Rabep2, Racgap1, Radil, Raet1l, Raet1ll1, Raf1,
Rala, Ralb, Ralbp1, Ralbp1l1, Ralbp1l3, Ralgds, Rangap1, Rap1a, Rap1b, Rap2a, Rap2b, Rap2c, Rapgef2, Rapgef6, Raph1, Rasip1, Rassf1, Rassf10, Rassf7, Rassf8, Rassf9, Reg3a, Reg3b, Retn, Retnla,
Retnlb, Retnlg, Rgl1, Rgl2, Rgl3, Rgr, Rgs12, Rgs14, Rheb, Rhebl1, Rhpn1, Rhpn2, Rin1, Rin2, Rin3, Ripk1, Rit1, Rit2, Rln3, Rock1, Rock2, Rps6kb1, Rps6kb2, Rras, Rras2,
Rrh, Rsu1, RT1-A2, Rtkn2, Rxfp1, Rxfp2, Rxfp3, Ryk, S1pr3, S1pr4, Sag, Sarm1, Sav1, Scgb1a1, Sectm1a, Sectm1b, Selplg, Sh2b1, Sh2b2, Sh2b3, Sh3bp1, Sh3bp2, Shb, Shf, Sigirr,
Sit1, Snx17, Snx27, Sparcl1, Spx, Srgap1, Srgap2, Srgap3, Stard13, Stard8, Stat1, Stat2, Stat3, Stat4, Stat5a, Stat5b, Stc1, Stk3, Stk4, Stub1, Sufu, Syde1, Syde2, Tafa1, Tafa3,
Tafa4, Tagap, Tas2r108, Tenm1, Tenm2, Tenm3, Tenm4, Tgap1, Tgap1l11, Tgap1l3, Tgap1l5, Tgap1l6, Tgap1l8, Tgap1l9, Thoc1, Thpol1, Tiam1, Tiam2, Ticam1, Ticam2, Tifa, Tifab, Timp1, Tirap, Tlr1,
Tlr10, Tlr11, Tlr12, Tlr13, Tlr2, Tlr3, Tlr4, Tlr5, Tlr6, Tlr7, Tlr8, Tlr9, Tmdd1, Tnfrsf10b, Tnfrsf11b, Tnfrsf14, Tnfrsf1a, Tnfrsf21, Tnfrsf25, Tnfrsf8, Tnfsf12, Tnfsf13, Tnfsf18, Tnfsf4, Tnfsf8,
Tnfsf9, Tnk2, Tom1, Tradd, Traf1, Traf3, Traf4, Trip10, Ulk1, Unc5a, Unc5b, Unc5c, Unc5cl, Unc5d, Vav2, Vgf, Vom1r1, Vom1r10, Vom1r103, Vom1r104, Vom1r106, Vom1r107, Vom1r108, Vom1r11, Vom1r110,
Vom1r112, Vom1r113, Vom1r114, Vom1r13, Vom1r15, Vom1r16, Vom1r17, Vom1r20, Vom1r21, Vom1r22, Vom1r23, Vom1r27, Vom1r29, Vom1r30, Vom1r31, Vom1r32, Vom1r34, Vom1r34l1, Vom1r35, Vom1r36, Vom1r37, Vom1r38, Vom1r39, Vom1r4, Vom1r40,
Vom1r41, Vom1r43, Vom1r44, Vom1r45, Vom1r47, Vom1r49, Vom1r50, Vom1r57, Vom1r6, Vom1r61, Vom1r62, Vom1r66, Vom1r67, Vom1r68, Vom1r69, Vom1r7, Vom1r70, Vom1r71, Vom1r72, Vom1r73, Vom1r74, Vom1r75, Vom1r76, Vom1r77, Vom1r78,
Vom1r79, Vom1r8, Vom1r81, Vom1r82, Vom1r84, Vom1r85, Vom1r87, Vom1r88, Vom1r89, Vom1r9, Xcr1, Zp3

Genes annotated directly: involved in, IBA (205):
Agrn, Akap12, Angpt4, Bex1, Bex2, Bex3, Camk1g, Camkv, Card10, Card9, Caskin2, Cbl, Cblb, Cblc, Cd2, Cd244l1, Cd300a, Cd300c2l1, Cd300lg, Cdc42, Cdc7, Cdk2, Cdk6, Ceacam1, Ceacam11,
Ceacam12, Ceacam15l1, Ceacam20, Ceacam3, Ceacam9, Clec1a, Clec2m, Cntnap1, Cntnap2, Cntnap3, Cntnap4, Cntnap5a, Cntnap5b, Cntnap5bl1, Cntnap5c, Commd6, Commd8, Csnk1a1, Csnk1d, Csnk1g1, Csnk1g2, Csnk1g3, Cspg4, Cspg4b, Dusp1,
Dusp10, Dusp15, Dusp16, Dusp4, Dusp5, Dusp6, Dusp7, Dusp8, Dusp9, Egflam, ENSRNOG00000066330, Fam3c, Fcamr, Fcmr, Gldn, Grb2, Igsf1, Ilkap, Impa2, Kremen1, Kremen2, Lama4, Lmbr1, LOC102550682, LOC120098290,
LOC120101769, LOC120101770, LOC134478917, LOC134481329, LOC134481331, Magi1, Magi3, Map3k10, Map3k21, Map3k9, Mob3a, Mob3c, Mos, Mvp, Mylk2, Mylk3, Myoc, Ndrg1, Ndrg2, Ndrg3, Ndrg3l1, Ndrg4, Nek6, Npr3, Nrxn3,
Olfm1, Olfm2, Olfm3, Olfm4, Olfm5, Olfml1, Olfml2a, Olfml2b, Olfml3, Olr1469, Olr1493, Olr1500, Olr1571, Or1e16d, Or1e18, Or1e31, Or1f29l1, Or1f45, Or7a37, Or7a38, Or7a38c, Or7a44, Or7d11c, Or7g33c, Ostf1,
Phkg1, Phkg2, Pigr, Pilrb1, Pilrb1l1, Pilrb2l5, Pilrb2l7, Plpp2, Plpp3, Plppr1, Plppr2, Plppr3, Plppr4, Pnck, Pp2d1, Ppm1e, Ppm1f, Ppm1g, Prkab1, Prkab2, Prkg2, Psg19, Psgb1, Ptpn5, Ptpn7,
Ptpn9, Ptpra, Ptprc, Ptpre, Ptprf, Ptprg, Ptprr, Ptprs, Ptprv, Ptprz1, Rasd1, Rasd2, Rhob, Rhobtb1, Rhod, Rhof, Rhoh, Rhoq, Rhou, Rhov, Ripk2, Ripk3, Rnd3, Sack1b, Sack1c,
Sack1d, Sack1e, Sack1f, Sack1h, Sfn, Sla, Slamf1, Slamf6, Slamf7, Slamf8, Slamf9, Stam2, Stk11, Tarm1, Tcp11, Tcp11l1, Tcp11l2, Tcp11x2, Tm2d2, Tm2d3, Trip6, Tspear, Ttbk1, Vrk1, Vrk3,
Ywhab, Ywhae, Ywhag, Ywhah, Ywhaq

Genes annotated directly: involved in, IEA; ISO (17):
- Angptl3 (angiopoietin-like 3)
- Bmx (BMX non-receptor tyrosine kinase)
- Chrna2 (cholinergic receptor nicotinic alpha 2 subunit)
- Chrnb1 (cholinergic receptor nicotinic beta 1 subunit)
- Gal (galanin and GMAP prepropeptide)
- Lrpap1 (LDL receptor related protein associated protein 1)
- Mrgprx1 (MAS related GPR family member X1)
- Nfam1 (NFAT activating protein with ITAM motif 1)
- Pitpnc1 (phosphatidylinositol transfer protein, cytoplasmic 1)
- Rgmb (repulsive guidance molecule BMP co-receptor b)
- Rtkn (rhotekin)
- Stk39 (serine threonine kinase 39)
- Tgfbrap1 (transforming growth factor, beta receptor associated protein 1)
- Tmem102 (transmembrane protein 102)
- Tollip (toll interacting protein)
- Wnk4 (WNK lysine deficient protein kinase 4)
- Wnt11 (Wnt family member 11)

Genes annotated directly: acts upstream of or within, ISO (29):
Grm6 Gdf3 Camk4 Slc39a12 Ackr2 Fcer1a Ccnd3 Ros1 Mapk8ip1 Epor Trpm1 Fer Cert1 Ms4a2 Pilra Kiss1r Rab23 Apoe Ltb4r2 Fcer1g Stoml3 Gdf1 Il6st Ankrd11 Ltb4r
Hhip Fam3d Smpd3 Hhex

Genes annotated directly: involved in, ISO (35):
Acvr1b Acvr2b Acvrl1 Akt3 Ang Calcoco1 Cd274 Cd34 Chrna3 Chrna4 Chrna7 Chrnb2 Chrnb4 Clec1b Erbb2 Erbb3 Erbb4 Gata3 Gja1 Gpnmb Grem1 Hif1a Mavs Ndnf Nlrp1a
Nr3c2 Oxsr1 P2rx4 Ptch1 Ptprk Ror2 Rrbp1 RT1-Db1 Tgfbr1 Wnk1

Genes annotated directly: involved in, IEA; IBA (11):
- Ccn1 (cellular communication network factor 1)
- Ccn2 (cellular communication network factor 2)
- Ccn3 (cellular communication network factor 3)
- Ccn4 (cellular communication network factor 4)
- Ccn5 (cellular communication network factor 5)
- Gkap1 (G kinase anchoring protein 1)
- Rassf2 (Ras association domain family member 2)
- Rassf3 (Ras association domain family member 3)
- Rassf4 (Ras association domain family member 4)
- Rassf5 (Ras association domain family member 5)
- Rassf6 (Ras association domain family member 6)

Genes annotated directly: involved in, IBA; IEA (111):
- Or1q1 (olfactory receptor family 1 subfamily Q member 1)
- Or7e171b (olfactory receptor family 7 subfamily E member 171B)
- Or7g18 (olfactory receptor family 7 subfamily G member 18)
- Or1f32 (olfactory receptor family 1 subfamily F member 32)
- Or1ad6 (olfactory receptor family 1 subfamily AD member 6)
- Or1e27b (olfactory receptor family 1 subfamily E member 27B)
- Or1s2 (olfactory receptor family 1 subfamily S member 2)
- Olr36 (olfactory receptor 36)
- Or2at1 (olfactory receptor family 2 subfamily AT member 1)
- Or7g34 (olfactory receptor family 7 subfamily G member 34)
- Olr1471 (olfactory receptor 1471)
- Or1aa2 (olfactory receptor family 1 subfamily AA member 2)
- Or7g32 (olfactory receptor family 7 subfamily G member 32)
- Or7e177 (olfactory receptor family 7 subfamily E member 177)
- Or7g23e (olfactory receptor family 7 subfamily G member 23E)
- Or7g17 (olfactory receptor family 7 subfamily G member 17)
- Or1j10 (olfactory receptor family 1 subfamily J member 10)
- Or1ak2 (olfactory receptor family 1 subfamily AK member 2)
- Or7g41 (olfactory receptor family 7 subfamily G member 41)
- Or7g23c (olfactory receptor family 7 subfamily G member 23C)
- Or7a38b (olfactory receptor family 7 subfamily A member 38B)
- Or7e173b (olfactory receptor family 7 subfamily E member 173B)
- Or7e173d (olfactory receptor family 7 subfamily E member 173D)
- Or1e16 (olfactory receptor family 1 subfamily E member 16)
- Or7a38d (olfactory receptor family 7 subfamily A member 38D)
- Or7e178 (olfactory receptor, family 7, subfamily E, member 178)
- Or1f19f (olfactory receptor family 1 subfamily F member 19F)
- Or7g23b (olfactory receptor family 7 subfamily G member 23B)
- Or1l4 (olfactory receptor family 1 subfamily L member 4)
- Or3a1f (olfactory receptor family 3 subfamily A member 1F)
- Or7c19 (olfactory receptor family 7 subfamily C member 19)
- Or7g22 (olfactory receptor family 7 subfamily G member 22)
- Or1o2b (olfactory receptor family 1 subfamily O member 2B)
- Or7g33 (olfactory receptor family 7 subfamily G member 33)
- Or7g12 (olfactory receptor family 7 subfamily G member 12)
- Or1e35b (olfactory receptor family 1 subfamily E member 35B)
- ENSRNOG00000067327
- Or7e176b (olfactory receptor family 7 subfamily E member 176B)
- Or1o1 (olfactory receptor family 1 subfamily O member 1)
- Or7e173 (olfactory receptor family 7 subfamily E member 173)
- Or7g21 (olfactory receptor family 7 subfamily G member 21)
- Or1e34 (olfactory receptor family 1 subfamily E member 34)
- Or1j14 (olfactory receptor family 1 subfamily J member 14)
- Or8s8 (olfactory receptor family 8 subfamily S member 8)
- LOC100912028 (olfactory receptor 19-like)
- Or1e25 (olfactory receptor family 1 subfamily E member 25)
- Or7g25c (olfactory receptor family 7 subfamily G member 25C)
- Or7e176 (olfactory receptor family 7 subfamily E member 176)
- Or1f27 (olfactory receptor family 1 subfamily F member 27)
- Or1e1fl1 (olfactory receptor family 1 subfamily E member 1F like 1)
- Or1e35 (olfactory receptor family 1 subfamily E member 35)
- Olr1191 (olfactory receptor 1191)
- Or1e26b (olfactory receptor family 1 subfamily E member 26B)
- Or7g23 (olfactory receptor family 7 subfamily G member 23)
- Or3a1e (olfactory receptor family 3 subfamily A member 1E)
- Or7g89 (olfactory receptor family 7 subfamily G member 89)
- Or7e171d (olfactory receptor family 7 subfamily E member 171D)
- Or1j12 (olfactory receptor family 1 subfamily J member 12)
- Or7e169c (olfactory receptor family 7 subfamily E member 169C)
- Or1ad1 (olfactory receptor family 1 subfamily AD member 1)
- Or1x2d (olfactory receptor family 1 subfamily X member 2D)
- Or1f28 (olfactory receptor family 1 subfamily F member 28)
- Or1l8 (olfactory receptor family 1 subfamily L member 8)
- Or1j13b (olfactory receptor family 1 subfamily J member 13B)
- Or1o11c (olfactory receptor family 1 subfamily O member 11C)
- Or1j12b (olfactory receptor family 1 subfamily J member 12B)
- Olr1177 (olfactory receptor 1177)
- Or1e27 (olfactory receptor family 1 subfamily E member 27)
- Or1e20b (olfactory receptor family 1 subfamily E member 20B)
- Or7d10 (olfactory receptor family 7 subfamily D member 10)
- Or1x2b (olfactory receptor family 1 subfamily X member 2B)
- Or1x2 (olfactory receptor family 1 subfamily X member 2)
- Or1o11 (olfactory receptor family 1 subfamily O member 11)
- Or7g26b (olfactory receptor family 7 subfamily G member 26B)
- Tab1 (TGF-beta activated kinase 1/MAP3K7 binding protein 1)
- Or7a41 (olfactory receptor family 7 subfamily A member 41)
- Gab2 (GRB2-associated binding protein 2)
- Or1j20 (olfactory receptor family 1 subfamily J member 20)
- Or1f21c (olfactory receptor family 1 subfamily F member 21C)
- Or1e1e (olfactory receptor family 1 subfamily E member 1E)
- Or1ad5 (olfactory receptor family 1 subfamily AD member 5)
- Or1d2 (olfactory receptor family 1 subfamily D member 2)
- Or7g16 (olfactory receptor family 7 subfamily G member 16)
- Or1j1 (olfactory receptor family 1 subfamily J member 1)
- Olr1520 (olfactory receptor 1520)
- LOC120094362 (olfactory receptor 18-like)
- Or1e1d (olfactory receptor family 1 subfamily E member 1D)
- Or1a1b (olfactory receptor family 1 subfamily A member 1B)
- Or7h7b (olfactory receptor family 7 subfamily H member 7B)
- Or7d12 (olfactory receptor family 7 subfamily D member 12)
- Or1f20e (olfactory receptor family 1 subfamily F member 20E)
- Or1o2e (olfactory receptor family 1 subfamily O member 2E)
- Olr35 (olfactory receptor 35)
- Or7g24 (olfactory receptor family 7 subfamily G member 24)
- Or1f19e (olfactory receptor family 1 subfamily F member 19E)
- Or1n2 (olfactory receptor family 1 subfamily N member 2)
- Or1j13c (olfactory receptor family 1 subfamily J member 13C)
- Or8s16 (olfactory receptor family 8 subfamily S member 16)
- Or1x2c (olfactory receptor family 1 subfamily O member 2C)
- Or11m3 (olfactory receptor family 11 subfamily M member 3)
- Or1f31 (olfactory receptor family 1 subfamily F member 31)
- Or7e171 (olfactory receptor family 7 subfamily E member 171)
- Or7g31 (olfactory receptor family 7 subfamily G member 31)
- Or8s2 (olfactory receptor family 8 subfamily S member 2)
- Or7g26 (olfactory receptor family 7 subfamily G member 26)
- Or7a38e (olfactory receptor family 7 subfamily A member 38E)
- Or1o2 (olfactory receptor family 1 subfamily O member 2)
- Or7g34b (olfactory receptor family 7 subfamily G member 34B)
- Or7g29 (olfactory receptor family 7 subfamily G member 29)
- Or7h7 (olfactory receptor family 7 subfamily H member 7)
- Or8s10 (olfactory receptor family 8 subfamily S member 10)

Genes annotated directly: acts upstream of or within, ISO | involved in, IEA (7):
- Traf6 (TNF receptor associated factor 6)
- Traf2 (Tnf receptor-associated factor 2)
- Traf5 (TNF receptor-associated factor 5)
- Pde1b (phosphodiesterase 1B)
- Stat6
- Traip (TRAF-interacting protein)
- Card11 (caspase recruitment domain family, member 11)

Genes annotated directly: involved in, ISS; IEA; ISO (5):
Jak2 Pex11a Rgs1 Sox8 Sox9

Genes annotated directly: involved in, IBA; ISO (4):
Impa1 Nrxn1 Pomc Tom1l1

Genes annotated directly: acts upstream of or within, ISO | involved in, IBA (7):
Anxa1 Camk1 Cd48 Cdk4 Magi2 Pdpn Tamalin

GO term: signal transduction
The cellular process in which a signal is conveyed to trigger a change in the activity or state of a cell. Signal transduction begins with reception of a signal (e.g. a ligand binding to a receptor or receptor activation by a stimulus such as light), or for signal transduction in the absence of ligand, signal-withdrawal or the activity of a constitutively active receptor. Signal transduction ends with regulation of a downstream cellular process, e.g. regulation of transcription or regulation of a metabolic process. Signal transduction covers signaling from receptors located on the surface of the cell and signaling via molecules located within the cell. For signaling between cells, signal transduction is restricted to events at and within the receiving cell.
Identifier: GO:0007165
Parent terms: is a cellular process; is a regulation of cellular process; part of cell communication; part of signaling; part of cellular response to stimulus
Child terms with annotated genes: immune response-regulating signaling pathway (331); cell surface receptor signaling pathway (1882); G protein-coupled receptor signaling pathway (2226); serotonin receptor signaling pathway (13); phototransduction (32); hormone-mediated signaling pathway (135); carbohydrate mediated signaling (7); red or far-red light signaling pathway (1); signal transduction involved in regulation of gene expression (25); neuronal signal transduction (4); intracellular signal transduction (1611); signal transduction in absence of ligand (36); bile acid signaling pathway (6); lipoprotein particle mediated signaling (7); sphingolipid mediated signaling pathway (17); apoptotic signaling pathway (286); necroptotic signaling pathway (9); postsynaptic signal transduction (69); presynaptic signal transduction (2); granzyme-mediated programmed cell death signaling pathway (11); ligand-gated ion channel signaling pathway (36)
